PMC5403767-mmc2.xlsx-Table S7-B-Table S7 B Top 50 Down-Regulated Genes In Leukoplakia And OSCC Ordered By Their Log 2 Fold Change LFC
Homo sapiens, Enrichr library Rummagene signatures

Study: PMC5403767
Set type: gene sets mined from supplementary tables of open-access papers
Resource: https://rummagene.com/

Labelled down (58):
ADGRF1 ALOX12 BAMBI CD177 CD19 CD79A CEACAM1 CEACAM5 CEACAM6 CEACAM7 CLCA4 CLDN7 COL11A1 COL1A1 CXCL1 CXCL13 CXCL17 CXCL2 CXCL3 DACT2 ECM1 ELF3 FAM20A FAM3B FCN1
FCN2 FCRL3 FCRL5 FKBP11 FMO2 FPR1 GPX3 KRT19 KRT4 KRT81 MEI1 MUC20 NYX PIM2 PITX1 PNOC POU2AF1 PPP1R3C PRSS22 PRSS27 PSCA PSG1 PSG3 PSG4 PSG6
PSG7 PSG8 PSG9 SMR3A SPAG4 TMPRSS11A TMPRSS2 TNFRSF17
